Organism: Mus musculus
Source: miEAA, GO Annotations indirect mature

microRNAs (15):
- mmu-miR-124-3p
- mmu-miR-140-5p
- mmu-miR-149-5p
- mmu-miR-15a-5p
- mmu-miR-17-5p
- mmu-miR-210-3p
- mmu-miR-27b-3p
- mmu-miR-297a-5p
- mmu-miR-297b-5p
- mmu-miR-297c-5p
- mmu-miR-329-3p
- mmu-miR-340-5p
- mmu-miR-34b-5p
- mmu-miR-362-3p
- mmu-miR-9-5p

microRNA set: negative regulation of leukocyte tethering or rolling (GO:1903237)
